Organism: Homo sapiens
Source: ChEA3 tissue library, breast
Content: genes co-expressed with the factor in samples of this tissue

Co-expressed genes (300):
CDH6, KLHL8, NAA16, PLA2G2C, UBXN2A, ZNF253, CFAP251, DNAH7, DLEU1, RAB33B, STK31, FERRY3, ZC3H8, ZNF169, ANKRD62, RPL7P9, POU5F1B, ABHD18, RP11-12K11.1, RP11-447H19.4, THAP2, AC005786.3, BTBD7P1, CLDN24, RP11-231P20.6,
CELP, SENP7, RPL23AP87, MT1P3, TSLIG1, BOLA3P3, RP11-382D8.5, IFIT1P1, RP5-1009N12.1, AC013467.1, CAMKMT, DIPK1C, RP11-328L11.1, KRT18P29, NACA3P, RP11-1315F8.2, RP11-537I16.2, RP4-569D19.5, RP11-374I15.1, AC019178.2, MAGEB3, CRYGC, ZNF268, RP11-944L7.6, RP11-485B17.9,
VN1R7P, CTD-2062F14.2, HAUS1P3, RP13-565O16.2, RPL41P2, RPL35P9, CCDC42, RPL7P2, MTCO2P31, TMA16, APOL5, RP11-364B14.3, FAM231C, AC006499.5, CTD-2183H9.7, RP3-358H7.1, ZNF534, RPL31P2, TRAV22, RP11-586K12.5, RP4-775D17.1, FAM166AP9, CTD-3051L14.13, RP11-745K9.2, C17orf75,
RP11-283C24.2, CSH2, AC009303.3, AC006499.4, ZYG11AP1, CSH1, OR51A9P, AC092570.3, RP4-659I19.1, OR51C4P, AC018880.1, OR51A6P, HMGA1P7, NANOS2, ECEL1P1, SERPINA13P, GAPDHP49, CTB-60E11.12, TUBBP8, RP11-282M16.1, RP11-272J7.6, CTD-2224J9.7, RP11-726G23.11, HMHB1, RP11-63P12.2,
OR2T1, RP11-72M10.5, IGHV3-57, SMARCE1P2, IGKV1OR2-3, SNAI1P1, RPL35P4, MAGEA7P, OTUD7A, TMEFF2, RP11-390M11.1, CPA1, RPL7P7, RPSAP73, BPIFC, FCHO1, SKOR1, WDR95P, DPP3P1, PGBDF, AC006509.4, CTD-2299I21.1, HSPE1P5, ARF4P3, RP11-195F19.5,
OR4F21, RPL14P5, RP11-615J4.4, RPL23AP53, RP3-468B3.4, FAM166AP2, AC016727.3, CYP2C61P, CT47A1, RP11-549A6.1, DRD5P1, AKNAD1, CCDC163, AQP7P3, CH17-53B9.4, HSPA4, KRT18P15, RP11-192I24.1, CDX1, RP11-145A3.4, CCND2P1, CLUHP4, YIPF4, RP11-529I21.2, CCDC32,
RANP7, TVP23BP1, SCYL3, RP11-326I11.1, DUSP28, OR4K4P, AVP, RP11-14J7.7, RP3-431A14.4, MRPS18CP4, DRD5, MEF2AP1, MT2P1, RPL36AP43, CLXN, BTF3L4P1, OR52J2P, RP11-425L10.1, RP11-460B17.1, RP11-244E17.1, PPIAP10, SLCO1A2, ST13P6, SERPINA9, RP11-323K10.1,
PTMAP2, PSAPL1, TERF1P3, OR4A8, BTF3L4P4, RABAC1, RP11-1006G14.5, TRIM53BP, POM121L1P, RP11-864N7.1, TBC1D3P2, PRR23D1, MYT1L, EEF1GP4, RP5-928E24.4, MT1CP, AC009948.7, RP11-598D12.4, PRR23D2, KRT84, RPS7P4, CRP, CTC-463N11.1, RP11-34P1.2, SLC25A48,
PHAX, WFDC5, OR10G7, DTD2, RPL35P8, MT1P1, AC079767.3, ULK4, CT55, IPMKP1, PRDX3P2, POM121L8P, IGLV3-29, USP8, GTPBP10, NHLH2, OPALIN, RP11-692N5.2, SIDT1, OR5P4P, ZNG1C, PTMAP5, GNPATP, KRTAP5-2, SALL4,
SETP21, AF277315.13, DYNLL1P4, FAM90A13, GPR32P1, RPL15P3, RP11-79E3.1, RP11-585K6.2, LRRTM3, SETDB2, RP11-24B13.2, BRS3, ZNF101, INIP, METTL2A, RRN3P2, AQP7P4, ZNF490, ZRANB3, RP11-107F6.4, PUDPP2, RP11-157E21.2, AANAT, RP11-454P7.3, RHO,
SNRPFP1, ZNF724, ZNF708, CYP4F3, RP11-478C6.4, AC007016.3, RPL24P8, RP11-762H8.2, RPL6P27, KIAA1143, RPL27AP, RP11-108K3.5, OR5K1, CNGA4, LLPH, RP11-244F12.1, ALK, ZNF564, RPS7P8, TRBV4-2, NDE1P2, ZNF619, GDAP2, MARVELD2, OR4D11,
PSG8, RP1-19N1.1, RRP15, ELK2AP, LRMDA, TGFBR3L, MTO1, RP11-111M22.2, HNRNPA1P43, FAM90A12, SPATA4, C10orf71, RP11-421N10.1, RP11-849H4.2, TRIM59, RP11-563H6.1, MPHOSPH9, GML, ODAD1, VSIG1, RP11-1042B17.1, RGS9, OR7D2, LIN54, MCCD1P1

Transcription factor: THAP5 (THAP domain containing 5)
